Organism: Homo sapiens
Source: Enrichr library Rummagene signatures
Set type: gene sets mined from supplementary tables of open-access papers
Resource: https://rummagene.com/

Labelled down (10):
- ANKRD45 (ankyrin repeat domain 45)
- ENPP4 (ectonucleotide pyrophosphatase/phosphodiesterase 4)
- GDPD3 (glycerophosphodiester phosphodiesterase domain containing 3)
- HTR2A (5-hydroxytryptamine receptor 2A)
- PCDHGC4 (protocadherin gamma subfamily C, 4)
- SERTM1 (serine rich and transmembrane domain containing 1)
- SHISA9 (shisa family member 9)
- SIM2 (SIM bHLH transcription factor 2)
- SLC10A4 (solute carrier family 10 member 4)
- TRH (thyrotropin releasing hormone)

Gene list: PMC7931347-13024 2021 433 MOESM12 ESM.xlsx-DOWN-Perkins E Burr K Et Al
Study: PMC7931347
